FGF3 (Homo sapiens): relations recorded in curated interaction databases

FGF3 interacts with ANKHD1 (IntAct/BioGRID) [PMID 28514442, 33961781]; ANKRD17 (IntAct/BioGRID) [PMID 28514442, 33961781]; CDKN2AIP (IntAct/BioGRID) [PMID 28514442]; CEBPZ (IntAct/BioGRID) [PMID 28514442, 33961781]; CENPU (IntAct/BioGRID) [PMID 28514442, 33961781]; DDX18 (IntAct/BioGRID) [PMID 28514442]; DDX21 (IntAct/BioGRID) [PMID 28514442]; DDX51 (IntAct/BioGRID) [PMID 28514442, 33961781]; DDX52 (IntAct/BioGRID) [PMID 28514442]; DDX54 (IntAct/BioGRID) [PMID 28514442, 33961781]; DHX30 (IntAct/BioGRID) [PMID 28514442]; DHX36 (IntAct/BioGRID) [PMID 28514442, 33961781]; DHX57 (IntAct/BioGRID) [PMID 28514442, 33961781]; DNAJB9 (IntAct/BioGRID) [PMID 28514442, 33961781]; DNTTIP2 (IntAct/BioGRID) [PMID 28514442]; DUSP11 (IntAct/BioGRID) [PMID 28514442, 33961781]; EBNA1BP2 (BioGRID/HPRD) [PMID 11438656]; FAT1 (BioGRID) [PMID 33961781]; FGFR1 (BioGRID/HPRD) [PMID 8663044, 18199118]; FGFR2 (DIP/BioGRID/HPRD) [PMID 8663044, 18199118]; FGFR3 (HPRD) [PMID 8663044]; FGFR4 (HPRD) [PMID 8663044]; GEM (IntAct) [PMID 20679232]; GNL2 (IntAct/BioGRID) [PMID 28514442]; GTPBP10 (IntAct/BioGRID) [PMID 28514442, 33961781].
FGF3 interacts with GTPBP4 (IntAct/BioGRID) [PMID 28514442]; H2AX (IntAct/BioGRID) [PMID 28514442, 33961781]; MAP1LC3B (BioGRID) [PMID 24566975]; MPHOSPH10 (IntAct/BioGRID) [PMID 28514442]; MYBBP1A (IntAct/BioGRID) [PMID 28514442]; NOC2L (IntAct/BioGRID) [PMID 28514442, 33961781]; NOL10 (IntAct/BioGRID) [PMID 28514442]; NOL8 (IntAct/BioGRID) [PMID 28514442, 33961781]; NSA2 (IntAct/BioGRID) [PMID 28514442]; NUCB1 (IntAct/BioGRID) [PMID 28514442, 33961781]; PATZ1 (IntAct/BioGRID) [PMID 28514442, 33961781]; PAX6 (BioGRID) [PMID 19917615]; PDCD11 (IntAct/BioGRID) [PMID 28514442, 33961781]; POLR2C (BioGRID) [PMID 18562274]; PWP2 (IntAct/BioGRID) [PMID 28514442, 33961781]; RBM19 (IntAct/BioGRID) [PMID 28514442, 33961781]; RFC1 (IntAct/BioGRID) [PMID 28514442]; RPL26L1 (IntAct/BioGRID) [PMID 28514442]; RPS2 (BioGRID/HPRD) [PMID 16263090]; RRP12 (IntAct/BioGRID) [PMID 28514442]; RSL24D1 (IntAct/BioGRID) [PMID 28514442]; SLX9 (IntAct/BioGRID) [PMID 28514442]; STAU1 (BioGRID) [PMID 33961781]; TMED1 (IntAct/BioGRID) [PMID 28514442, 33961781]; TMED10 (IntAct/BioGRID) [PMID 28514442].
FGF3 interacts with TMED2 (BioGRID) [PMID 33961781]; TMED4 (IntAct/BioGRID) [PMID 28514442, 33961781]; TMED9 (IntAct/BioGRID) [PMID 28514442, 33961781]; TSPYL2 (IntAct/BioGRID) [PMID 28514442, 33961781]; TUBG1 (BioGRID) [PMID 23443559]; TUT7 (BioGRID) [PMID 33961781]; URB1 (IntAct/BioGRID) [PMID 28514442, 33961781]; URB2 (IntAct/BioGRID) [PMID 28514442, 33961781]; UTP3 (IntAct/BioGRID) [PMID 28514442]; WDR36 (IntAct/BioGRID) [PMID 28514442]; XRN1 (IntAct/BioGRID) [PMID 28514442, 33961781]; YTHDC2 (IntAct/BioGRID) [PMID 28514442, 33961781]; ZNF100 (IntAct/BioGRID) [PMID 28514442, 33961781]; ZNF574 (IntAct/BioGRID) [PMID 28514442]; ZNF593 (IntAct/BioGRID) [PMID 28514442, 33961781]; ZNF689 (IntAct/BioGRID) [PMID 28514442, 33961781].